Organism: Homo sapiens
Source: miEAA, NPInter precursor

microRNAs (3):
- hsa-mir-181c
- hsa-mir-181d
- hsa-mir-137

microRNA set: NONHSAG039457
